# inositol-1,3,4-trisphosphate 1-phosphatase activity

Organism: Candida dubliniensis CD36
Source: Gene Ontology annotations
Aspect: molecular function
Evidence codes: IEA electronic annotation

Catalysis of the reaction: D-myo-inositol 1,3,4-trisphosphate + H2O = myo-inositol 3,4-bisphosphate + phosphate.

Genes annotated directly (2):
- HAL21 (putative 3'(2'),5 bisphosphonucleoside 3'(2')-phosphohydrolase): enables, IEA
- HAL22 (Hal22p): enables, IEA

Identifier: GO:0052829
Parent terms: is a inositol trisphosphate phosphatase activity
